PMID22765894C8h
Homo sapiens, Probes & Drugs

Targets (17):
- IGF1R (insulin like growth factor 1 receptor): biochemical pActivity 5.57
- EPHB4 (EPH receptor B4): biochemical pActivity 5.9
- EGFR (epidermal growth factor receptor): biochemical pActivity 6.86
- FLT4 (fms related receptor tyrosine kinase 4): inhibitor; biochemical pActivity 8.49
- SRC (SRC proto-oncogene, non-receptor tyrosine kinase): inhibitor; biochemical pActivity 7.48
- FGFR1 (fibroblast growth factor receptor 1): inhibitor; biochemical pActivity 8.24; cellular pActivity 7.62
- PDGFRA (platelet derived growth factor receptor alpha): inhibitor; biochemical pActivity 8.52
- KIT (KIT proto-oncogene, receptor tyrosine kinase): inhibitor; biochemical pActivity 7.96
- PDGFRB (platelet derived growth factor receptor beta): inhibitor; biochemical pActivity 8.89
- FLT1 (fms related receptor tyrosine kinase 1): inhibitor; biochemical pActivity 8.14
- KDR (kinase insert domain receptor): inhibitor; biochemical pActivity 8.38; cellular pActivity 7.96
- KCNH2 (potassium voltage-gated channel subfamily H member 2): biochemical pActivity 5.47
- FLT3 (fms related receptor tyrosine kinase 3): inhibitor; biochemical pActivity 9.07
- MAP4K3 (mitogen-activated protein kinase kinase kinase kinase 3): inhibitor; biochemical pActivity 7.6
- INSR (insulin receptor): biochemical pActivity 5.39
- RPS6KA3 (ribosomal protein S6 kinase A3): inhibitor; biochemical pActivity 8.52
- EPHA2 (EPH receptor A2): biochemical pActivity 5.77
